# maleic acid

Organism: Homo sapiens
Source: DSigDB
Evidence: ChEMBL activity

Targets (2):
- KDM4A (lysine demethylase 4A): Potency 89125.1 nM
- ME3 (malic enzyme 3)
